# Hepatoblast, Liver

Organism: Mus musculus
Source: CellMarker 2.0
Tissue: Liver
Condition: normal

Marker genes (1):
- Afp (alpha fetoprotein): experiment (PMID 15959514, 27904037)

Cell Ontology: CL:0005026
Papers: The initiation of liver development is dependent on Foxa transcription factors. Nature 2005 (PMID 15959514) | Analysis of CYP2R1 and CYP26A1 Expression Patterns in Regeneration in Mice with Liver Injury. Biological & pharmaceutical bulletin 2016 (PMID 27904037)
